Organism: Schizosaccharomyces pombe
Source: PomBase single-locus phenotype annotations

Genes whose perturbation gives this phenotype (7):
- rad9 (checkpoint clamp complex protein Rad9): rad9::ura4+ (disruption, Not assayed or wild type, microscopy) PMID:8943031
- aph1 (bis(5'-nucleosidyl)-tetraphosphatase): aph1delta (deletion, cell growth assay) PMID:31538680
- cbf11 (DNA-binding transcription factor, CBF1/Su(H)/LAG-1 family Cbf11): cbf11delta (deletion, microscopy) PMID:38482739; cbf11delta (deletion, transcript expression level) PMID:38482739
- top3 (DNA topoisomerase III): top3delta (deletion, Flow cytometry data) PMID:12409469
- crb2 (DNA repair protein): crb2-C663R (amino_acid_mutation, Not assayed or wild type, Western blot assay) PMID:18676809
- ctp1 (CtIP family endonuclease): ctp1delta (deletion, Western blot assay) PMID:21098122
- mre11 (Mre11 nuclease): mre11-D65N (amino_acid_mutation, Not assayed or wild type, Western blot assay) PMID:21098122; mre11delta (deletion, Western blot assay) PMID:21098122; mre11-H134S (amino_acid_mutation, Not assayed or wild type, Western blot assay) PMID:21098122

Further genes annotated to more specific terms (40):
- atl1 (alkyltransferase-like protein Atl1)
- cdc2 (cyclin-dependent protein kinase Cdk1/Cdc2)
- cdc20 (DNA polymerase epsilon catalytic subunit Cdc20)
- cdc25 (protein tyrosine phosphatase Cdc25)
- cds1 (replication checkpoint kinase cds1)
- chk1 (protein kinase Chk1)
- csk1 (cyclin-dependent kinase-activating kinase Csk1)
- dbl1 (protein Dbl1)
- eme1 (Holliday junction resolvase subunit Eme1)
- eso1 (mitotic cohesin N-acetyltransferase/DNA polymerase eta Eso1 fusion protein)
- hsk1 (Dbf4(Dfp1)-dependent protein kinase Hsk1)
- hst4 (histone deacetylase, Sirtuin family, NAD-dependent Hst4)
- kpa1 (DinB-like DNA repair polymerase kappa)
- mis4 (adherin Mis4)
- mrc1 (claspin)
- mus81 (Holliday junction resolvase subunit Mus81)
- nrm1 (protein nrm1)
- pcf1 (histone H3-H4 chaperone, CAF assembly factor (CAF-1) complex subunit A Pcf1)
- pdp1 (PWWP domain protein Pdp1)
- pol1 (DNA-directed DNA polymerase alpha catalytic subunit POL1)
- rad1 (checkpoint clamp complex protein Rad1)
- rad3 (ATR checkpoint kinase Rad3)
- rad4 (BRCT domain protein Rad4)
- rad51 (RecA family recombinase RAD51)
- rad57 (DNA recombination mediator, RecA family ATPase Rad57/Rhp57)
- rad8 (ATP-dependent chromatin remodeller/ubiquitin-protein ligase E3 Rad8)
- rfc2 (DNA replication factor C complex subunit Rfc2)
- rfc3 (DNA replication factor C complex subunit Rfc3)
- rhp18 (postreplication repair E3 ubiquitin-protein ligase)
- rqh1 (RecQ type DNA helicase Rqh1)
- set9 (histone lysine H4-K20 methyltransferase Set9)
- sfr1 (DNA recombination mediator Sfr1)
- spp1 (DNA primase catalytic subunit Spp1)
- spp2 (DNA primase large subunit Spp2)
- swi1 (replication fork protection complex subunit Swi1)
- tel2 (TTT co-chaperone complex LRR repeat subunit Tel2)
- tor1 (TORC2 serine/threonine protein kinase Tor1)
- tpz1 (telomere-protecting protein)
- wdr70 (WD repeat-containing protein)
- xlf1 (XRCC4-like factor xlf1)

Phenotype: abnormal mitotic DNA damage checkpoint
A cell cycle checkpoint phenotype in which any mitotic DNA damage checkpoint is abnormal. A mitotic DNA damage checkpoint normally regulates progression through the mitotic cell cycle in response to DNA damage. In a mutant, the checkpoint may fail to arrest or delay cell cycle progression under appropriate conditions, or the incidence or duration of arrest or delay may differ from wild type under any specified set of conditions.
Identifier: FYPO:0000006
Synonyms: abnormal DNA damage checkpoint during mitotic cell cycle; abnormal mitotic DNA damage checkpoint activation; abnormal mitotic DNA damage checkpoint during cellular response to DNA damage; abnormal mitotic DNA damage checkpoint during vegetative growth; mitotic DNA damage checkpoint defects
Parent terms: is a abnormal response to DNA damage stimulus during vegetative growth; is a abnormal mitotic DNA integrity checkpoint
Child terms with annotated genes: abnormal S-phase DNA damage checkpoint (16); increased mitotic DNA damage checkpoint activation (7); increased duration of mitotic DNA damage checkpoint (8); abnormal mitotic DNA damage checkpoint during cellular response to UV (10); decreased duration of S-phase DNA damage checkpoint (7); abnormal mitotic G2 DNA damage checkpoint (14)
